GO term: negative regulation of adenylate cyclase-activating glucose-activated G protein-coupled receptor signaling pathway
Species: Saccharomyces cerevisiae S288C
Database: Gene Ontology annotations
Description: Any process that stops, prevents, or reduces the frequency, rate or extent of the adenylate cyclase-activating glucose-activated G protein-coupled receptor signaling pathway.
Identifier: GO:0110034
Synonyms: negative regulation of adenylate cyclase-activating glucose-activated G-protein coupled receptor signaling pathway
Parent terms: is a negative regulation of adenylate cyclase-activating G protein-coupled receptor signaling pathway; is a regulation of adenylate cyclase-activating glucose-activated G protein-coupled receptor signaling pathway; is a negative regulation of glucose mediated signaling pathway
Regulates: negatively regulates adenylate cyclase-activating glucose-activated G protein-coupled receptor signaling pathway
Aspect: biological process
Evidence codes: IBA biological aspect of ancestor

Genes annotated directly (1):
- PDE1 (3',5'-cyclic-nucleotide phosphodiesterase PDE1): involved in, IBA
